RHCG (Homo sapiens): relations recorded in MSigDB transcription factor motif sets

RHCG has its expression controlled by ESRRA; SF1; SP1.